Gene set: TG(18:2(9Z,12Z)/14:1(9Z)/18:3(6Z,9Z,12Z))
Species: Homo sapiens
Database: Harmonizome dataset HMDB Metabolites of Enzymes
Link: http://www.hmdb.ca/metabolites/HMDB52502
Set type: metabolite
Association: protein-metabolite associations by manual literature curation
Measurement: association by literature curation

Genes (34):
- APOA1 (apolipoprotein A1)
- APOA4 (apolipoprotein A4)
- APOA5 (apolipoprotein A5)
- APOB (apolipoprotein B)
- APOC3 (apolipoprotein C3)
- APOE (apolipoprotein E)
- CD36 (CD36 molecule (CD36 blood group))
- CEL (carboxyl ester lipase)
- CES1 (carboxylesterase 1)
- CETP (cholesteryl ester transfer protein)
- CPT1A (carnitine palmitoyltransferase 1A)
- CPT1B (carnitine palmitoyltransferase 1B)
- CPT2 (carnitine palmitoyltransferase 2)
- DGAT1 (diacylglycerol O-acyltransferase 1)
- DGAT2 (diacylglycerol O-acyltransferase 2)
- LIPA (lipase A, lysosomal acid type)
- LIPC (lipase C, hepatic type)
- LIPE (lipase E, hormone sensitive type)
- LIPF (lipase F, gastric type)
- LIPG (lipase G, endothelial type)
- LPL (lipoprotein lipase)
- MGLL (monoglyceride lipase)
- MOGAT1 (monoacylglycerol O-acyltransferase 1)
- MOGAT2 (monoacylglycerol O-acyltransferase 2)
- MOGAT3 (monoacylglycerol O-acyltransferase 3)
- MTTP (microsomal triglyceride transfer protein)
- P4HB (prolyl 4-hydroxylase subunit beta)
- PLB1 (phospholipase B1)
- PNLIP (pancreatic lipase)
- PNLIPRP1 (pancreatic lipase related protein 1)
- PNLIPRP2 (pancreatic lipase related protein 2 (gene/pseudogene))
- PNPLA3 (patatin like domain 3, 1-acylglycerol-3-phosphate O-acyltransferase)
- PNPLA4 (patatin like domain 4, phospholipase and triacylglycerol lipase)
- SLC27A1 (solute carrier family 27 member 1)
